Organism: Homo sapiens
Source: Harmonizome dataset COSMIC Cell Line Gene CNV Profiles
Set type: cell line
Association: gene-cell line associations by copy number variation of gene across cell lines
Measurement: copy number variation by microarray

High copy number (206):
LRRC42, MRPL37, CYB5R5, LDLRAD1, CDCP2, TCEANC2, TMEM59, MIR4781, SSBP3, IRAG1, YME1L1, MYO3A, GAD2, RAB18, PTCHD3, ACBD5, LRRC37A6P, MASTL, GSTA2, LYZL2, ANKRD26, GSTA3, APBB1IP, MTPAP, FAM238A,
CILK1, GSTA1, GSTA5, GSTA7P, ABI1, GCM1, PDSS1, FBXO9, GSTA4, FAM238C, FAM238B, MAP3K8, JCAD, PAQR8, MIR206, TRAM2, TRAM2-AS1, GPR158, GPR158-AS1, LOC730101, TMEM14A, MIR133B, ENKUR, MIR5586, IL17A,
ODAD2, BAMBI, LINC00837, WAC-AS1, PKHD1, MCM3, LYZL1, MKX, MPP7, WAC, IL17F, PTCHD3P1, EFHC1, LINC00470, DGKG, ADIPOQ-AS1, ST6GAL1, ADIPOQ, DLGAP1-AS4, DLGAP1-AS3, RPL39L, NDC80, NMRAL2P, MASP1, SNORD2,
SMCHD1, ENOSF1, CRYGS, ETV5, METTL4, DNAJB11, TRA2B, EIF4A2, FETUB, RTP1, RTP4, YES1, HRG, TBCCD1, CBX3P2, CLUL1, LOC253573, AHSG, TYMS, SNORA4, RFC4, SNORA81, SENP2, TMEM41A, IGF2BP2-AS1,
MAP6D1, ABCC5, HTR3D, LIPH, POLR2H, FAM131A, TGIF1, MYL12B, DLGAP1-AS1, ADCYAP1, IGF2BP2, CHRD, ABCC5-AS1, PARL, CLCN2, THPO, MYL12A, MIR1224, ABCF3, EHHADH, PSMD2, YEATS2, MAP3K13, HTR3C, DVL3,
AP2M1, EIF4G1, EPHB3, ALG3, EHHADH-AS1, MAGEF1, KLHL24, EIF2B5, CAMK2N2, VWA5B2, HTR3E, ECE2, SNHG33, SNORD66, KLHL6, C3orf70, B3GNT5, VPS8, LAMP3, MCCC1, MCF2L2, ATP11B, DCUN1D1, NDUFB5, ACTL6A,
MRPL47, USP13, KCNMB3, PEX5L, MFN1, ZNF639, GNB4, FXR1, FLJ46066, CCDC39, TTC14, DNAJC19, PIK3CA, LOC100507634, BSND, ACOT11, FAM151A, USP24, TMEM61, TTC4, MROH7, PARS2, PCSK9, TTC22, CIMAP2,
DHCR24, MIR938, MIR604, KDM4C, SVIL, GLDC, LOC727896, LPIN2, DLGAP1-AS5, EMILIN2, UHRF2, TPD52L3, IL33, KNG1, MYOM1, BCL6, LOC100131635, DLGAP1, RTP2, SST, RANBP6, MIR4665, MLANA, BRD10, ERMP1,
LPP-AS2, FLJ42393, LPP, SNORA63, SOX2, SOX2-OT

Low copy number (7):
- DMXL1 (Dmx like 1)
- MAP7 (microtubule associated protein 7)
- ZFHX3 (zinc finger homeobox 3)
- LOC390705 (protein phosphatase 2 regulatory subunit B''beta pseudogene)
- TP53TG3B (TP53 target 3B)
- RNU6-76P (RNA, U6 small nuclear 76, pseudogene)
- IGH (immunoglobulin heavy locus)

Gene set: KYSE-70
disease: carcinoma, squamous cell (Cell Line Ontology, CLO_0007137)
